Organism: Homo sapiens
Source: Human Phenotype Ontology gene annotations

Genes with this phenotype in their diseases (1):
- RYR1 (ryanodine receptor 1): malignant hyperthermia, susceptibility to, 1 (OMIM:145600)

Phenotype: Mixed respiratory and metabolic acidosis
Identifier: HP:0005967
Parent terms: is a Metabolic acidosis
